Organism: Mus musculus
Source: miEAA, GO Annotations indirect mature

microRNAs (1):
mmu-miR-509-5p

microRNA set: iron-sulfur cluster export from the mitochondrion (GO:0140466)
